Junctional split
Homo sapiens, DisGeNET, all sources

UMLS: C4021730
Class: Disease or Syndrome

Score 0.1 to 0.3 (6):
- ITGA6 (integrin subunit alpha 6)
- ITGB4 (integrin subunit beta 4)
- LAMA3 (laminin subunit alpha 3)
- LAMB3 (laminin subunit beta 3)
- LAMC2 (laminin subunit gamma 2)
- PLEC (plectin)
